Organism: Caenorhabditis elegans
Source: Alliance of Genome Resources curated wild-type expression

Genes expressed here (3):
- hlh-2 (Helix-loop-helix protein hlh-2): (Nematoda Life Stage, immunohistochemistry) PMID:9187144
- egl-18 (Putative transcription factor egl-18): (Nematoda Life Stage, in situ reporter) PMID:11532911
- elt-6 (Transcription factor elt-6): (Nematoda Life Stage, in situ reporter) PMID:11532911

Structure: ABalaaaar
embryonic cell
Identifier: WBbt:0006155
Parent terms: is a embryonic cell
